Feingold syndrome
Homo sapiens, Enrichr library Jensen DISEASES

Set type: genes associated with a disease
Resource: http://diseases.jensenlab.org/

Genes (10):
- FGF19 (fibroblast growth factor 19)
- HSA-MIR-17-5P
- LRATD1 (LRAT domain containing 1)
- BMP10 (bone morphogenetic protein 10)
- MYCN (MYCN proto-oncogene, bHLH transcription factor)
- DDX1 (DEAD-box helicase 1)
- CTC1 (CST telomere replication complex component 1)
- NBAS (NBAS subunit of NRZ tethering complex)
- MIR17HG (miR-17-92a-1 cluster host gene)
- MYCNOS (MYCN opposite strand)
